Organism: Mus musculus
Source: miEAA, miRPathDB GO Biological process mature

microRNAs (2):
mmu-miR-142a-5p, mmu-miR-2861

microRNA set: heart process
